# cellular senescence (GO:0090398)

Organism: Mus musculus
Source: miEAA, GO Annotations indirect mature

microRNAs (97):
mmu-miR-466p-5p, mmu-miR-291a-3p, mmu-miR-291b-3p, mmu-miR-363-3p, mmu-miR-153-3p, mmu-miR-129-5p, mmu-miR-344e-3p, mmu-miR-19b-3p, mmu-miR-150-5p, mmu-miR-294-3p, mmu-miR-181a-5p, mmu-miR-466j, mmu-miR-1948-3p, mmu-miR-203-3p, mmu-miR-3061-3p, mmu-miR-344d-3p, mmu-miR-758-3p, mmu-miR-137-3p, mmu-miR-3067-5p, mmu-miR-466i-5p, mmu-miR-301b-3p, mmu-miR-206-3p, mmu-miR-5104, mmu-miR-466d-3p, mmu-miR-452-3p,
mmu-miR-669m-5p, mmu-miR-133a-3p, mmu-miR-223-3p, mmu-miR-99a-5p, mmu-miR-295-3p, mmu-miR-669f-3p, mmu-miR-329-3p, mmu-miR-188-3p, mmu-miR-466m-3p, mmu-miR-362-3p, mmu-miR-466e-5p, mmu-miR-466h-5p, mmu-miR-297a-5p, mmu-miR-511-3p, mmu-miR-686, mmu-miR-302d-3p, mmu-miR-24-3p, mmu-miR-345-5p, mmu-miR-466l-3p, mmu-miR-410-3p, mmu-miR-466p-3p, mmu-miR-297b-3p, mmu-miR-1187, mmu-let-7b-5p, mmu-miR-17-5p,
mmu-miR-466f-3p, mmu-miR-3057-3p, mmu-miR-466m-5p, mmu-miR-466o-3p, mmu-miR-125b-1-3p, mmu-miR-615-5p, mmu-miR-10b-5p, mmu-miR-466n-5p, mmu-miR-1b-5p, mmu-miR-1191a, mmu-miR-466b-3p, mmu-miR-138-5p, mmu-miR-324-3p, mmu-miR-466a-5p, mmu-miR-466i-3p, mmu-miR-155-5p, mmu-miR-1198-5p, mmu-miR-340-5p, mmu-miR-467g, mmu-miR-20a-5p, mmu-miR-1953, mmu-miR-455-5p, mmu-miR-1906, mmu-miR-883a-5p, mmu-miR-1943-5p,
mmu-miR-1a-3p, mmu-miR-466d-5p, mmu-miR-425-5p, mmu-miR-149-5p, mmu-miR-694, mmu-miR-466e-3p, mmu-miR-99b-5p, mmu-miR-871-5p, mmu-miR-5125, mmu-miR-466c-3p, mmu-miR-184-3p, mmu-miR-362-5p, mmu-miR-466a-3p, mmu-miR-100-5p, mmu-miR-92a-3p, mmu-miR-541-5p, mmu-miR-3075-5p, mmu-miR-1905, mmu-miR-124-3p, mmu-miR-466k, mmu-miR-466l-5p, mmu-miR-467f
